Organism: Homo sapiens
Source: Enrichr library DSigDB
Set type: genes related to a drug: targets, kinase assay hits, perturbation signatures and literature links
Resource: http://tanlab.ucdenver.edu/DSigDB/DSigDBv1.0/

Genes (13):
DRD3, GSTO1, CXCR6, BCHE, CCR6, HCRTR1, MRGPRX1, NR1H4, APLNR, AHR, GPR183, CES1, TDP1

Gene list: Acenaphthenequinone TTD 00001558
